Relations of Homo sapiens AIRE in curated interaction databases, through Pathway Commons

AIRE interacts with ABL1 (IntAct) [PMID 17474147]; ACP3 (IntAct/BioGRID) [PMID 28514442, 33961781]; ALOX12B (IntAct/BioGRID) [PMID 28514442, 33961781]; ASAH1 (IntAct/BioGRID) [PMID 28514442]; ATP4A (BioGRID) [PMID 17255364]; ATP5F1A (IntAct) [PMID 35914814]; ATR (BioGRID) [PMID 27365398]; CCDC87 (BioGRID) [PMID 23443559]; CCNT1 (BioGRID) [PMID 27365398]; CHD6 (BioGRID) [PMID 20085707]; CPA4 (IntAct/BioGRID) [PMID 28514442, 33961781]; CREBBP (BIND/BioGRID/HPRD) [PMID 10748110, 12929931]; CREG1 (IntAct/BioGRID) [PMID 28514442, 33961781]; CRK (IntAct) [PMID 17474147]; CTSH (IntAct/BioGRID) [PMID 28514442, 33961781]; CUL1 (BioGRID) [PMID 27365398]; DAXX (IntAct/BioGRID) [PMID 20185822]; DDX17 (BioGRID) [PMID 20085707]; DDX5 (IntAct/BioGRID) [PMID 20085707, 27365398]; EFTUD2 (BioGRID) [PMID 20085707]; EIF4EBP3 (BioGRID) [PMID 23443559]; FAT1 (BioGRID) [PMID 23443559]; FBXO3 (BioGRID) [PMID 27365398]; FYN (IntAct) [PMID 17474147]; GCN1 (BioGRID) [PMID 27365398].
AIRE interacts with GDPD3 (IntAct/BioGRID) [PMID 28514442, 33961781]; GEMIN5 (BioGRID) [PMID 20085707]; GIGYF2 (BioGRID) [PMID 23443559]; GM2A (IntAct/BioGRID) [PMID 28514442, 33961781]; GRB2 (IntAct) [PMID 17474147]; H2AC6 (BioGRID) [PMID 20085707]; H2AX (IntAct) [PMID 20085707]; H2BC17 (BioGRID) [PMID 20085707]; H2BC21 (BioGRID) [PMID 18292755]; H2BC3 (IntAct) [PMID 18292755]; H3-4 (BioGRID) [PMID 20953165]; H3C1 (IntAct/BioGRID) [PMID 18292755]; H3C10 (IntAct/BioGRID) [PMID 18292755]; H3C11 (IntAct/BioGRID) [PMID 18292755]; H3C12 (IntAct/BioGRID) [PMID 18292755]; H3C2 (IntAct/BioGRID) [PMID 18292755]; H3C3 (IntAct/BioGRID) [PMID 18292755]; H3C4 (IntAct/BioGRID) [PMID 18292755]; H3C6 (IntAct/BioGRID) [PMID 18292755]; H3C7 (IntAct/BioGRID) [PMID 18292755]; H3C8 (IntAct/BioGRID) [PMID 18292755]; HDAC1 (BioGRID) [PMID 20185822]; HDAC2 (BioGRID) [PMID 20185822]; HEXB (IntAct) [PMID 35914814]; HNRNPF (BioGRID) [PMID 27365398].
AIRE interacts with HNRNPH1 (BioGRID) [PMID 27365398]; HSP90AB1 (BioGRID) [PMID 23443559]; HSPA1A (BioGRID) [PMID 23443559]; HSPA1B (BioGRID) [PMID 23443559]; HSPA1L (BioGRID) [PMID 23443559]; HSPA4 (BioGRID) [PMID 15150263]; HSPA5 (BioGRID) [PMID 15150263, 23443559]; HSPA7 (BioGRID) [PMID 23443559]; HSPA8 (BioGRID) [PMID 23443559]; IPO7 (BioGRID) [PMID 20085707]; KPNB1 (BioGRID) [PMID 20085707]; LANCL2 (BioGRID) [PMID 27365398]; LMNB1 (IntAct/BioGRID) [PMID 20085707]; MCM2 (BioGRID) [PMID 20085707]; MCM5 (BioGRID) [PMID 20085707]; MCM6 (BioGRID) [PMID 20085707]; MSH2 (BioGRID) [PMID 20085707]; MSH6 (BioGRID) [PMID 20085707]; MYBBP1A (BioGRID) [PMID 20085707]; NASP (BioGRID) [PMID 20085707]; NCK1 (IntAct) [PMID 17474147]; NOP56 (BioGRID) [PMID 20085707]; NUP93 (IntAct/BioGRID) [PMID 20085707]; PABPC1 (BioGRID) [PMID 20085707]; PARP1 (BioGRID) [PMID 20085707].
AIRE interacts with PCNA (BioGRID) [PMID 20085707]; PICK1 (IntAct) [PMID 35914814]; PIK3R1 (IntAct) [PMID 17474147]; PLCG1 (IntAct) [PMID 17474147]; POLR2A (BioGRID) [PMID 20085707]; POLR2B (BioGRID) [PMID 20085707]; PRKDC (IntAct/BioGRID) [PMID 20085707]; RAD21 (IntAct/BioGRID) [PMID 20085707]; RANBP2 (BioGRID) [PMID 20085707]; RANBP9 (BioGRID) [PMID 20085707]; RAVER1 (BioGRID) [PMID 23443559]; RBX1 (BioGRID) [PMID 27365398]; RIGI (BioGRID) [PMID 32513696]; RUVBL2 (BioGRID) [PMID 20085707]; S100A7 (IntAct/BioGRID) [PMID 28514442]; S100A9 (IntAct/BioGRID) [PMID 28514442, 33961781]; SDR9C7 (IntAct/BioGRID) [PMID 28514442, 33961781]; SERPINB3 (BioGRID) [PMID 33961781]; SF3B3 (BioGRID) [PMID 27365398]; SMC1A (BioGRID) [PMID 20085707]; SMC3 (BioGRID) [PMID 20085707, 27365398]; SNRPB (BioGRID) [PMID 20085707]; SNRPD3 (BioGRID) [PMID 20085707]; SRC (IntAct) [PMID 17474147]; SRRM2 (BioGRID) [PMID 23443559].
AIRE interacts with SRSF1 (BioGRID) [PMID 20085707]; SRSF2 (IntAct/BioGRID) [PMID 20085707]; SRSF3 (BioGRID) [PMID 20085707]; SSRP1 (BioGRID) [PMID 20085707]; TARDBP (BioGRID) [PMID 27365398]; TGM1 (IntAct/BioGRID) [PMID 28514442, 33961781]; TMPO (BioGRID) [PMID 27365398]; TMPRSS13 (BioGRID) [PMID 23443559]; TOP2A (IntAct/BioGRID) [PMID 20085707]; TRIM28 (IntAct/BioGRID) [PMID 20085707]; TUBA1C (BioGRID) [PMID 23443559]; TUBB (BioGRID) [PMID 23443559]; TUBB4B (BioGRID) [PMID 23443559]; UBAC1 (BioGRID) [PMID 16310047]; UBB (BioGRID) [PMID 23443559]; XPO1 (BioGRID) [PMID 20085707]; XPOT (BioGRID) [PMID 20085707]; XRCC5 (IntAct) [PMID 20085707].